# pericentric heterochromatin

Organism: Candida parapsilosis CDC317
Source: Gene Ontology annotations
Aspect: cellular component
Evidence codes: IEA electronic annotation

Heterochromatin that is located adjacent to the CENP-A rich centromere 'central core' and characterized by methylated H3 histone at lysine 9 (H3K9me2/H3K9me3).

Genes annotated directly: located in, IEA (18):
- APC1 (anaphase promoting complex subunit 1)
- CAS1 (ATP-dependent DNA helicase)
- CPAR2_109360 (DNA-directed RNA polymerase II subunit RPB2)
- CPAR2_500790 (anaphase promoting complex subunit)
- CPAR2_600670 (uncharacterized protein)
- CPAR2_803900 (uncharacterized protein)
- CPAR2_805690 (polynucleotide 5'-hydroxyl-kinase)
- ESA1 (NuA4 histone acetyltransferase complex catalytic subunit)
- HDA1 (histone deacetylase)
- HHT2 (histone)
- HHT21 (Hht21p)
- HST2 (histone deacetylase)
- HST3 (NAD-dependent histone deacetylase)
- HTA2 (histone H2A)
- MCD1 (kleisin alpha)
- PDS5 (Pds5p)
- SIN3 (transcriptional regulator)
- SPT6 (chromatin-remodeling histone chaperone)

Identifier: GO:0005721
Synonyms: centric heterochromatin; centromeric heterochromatin
Parent terms: is a heterochromatin; part of chromosome, centromeric region
